Gene list: TG(18:4(6Z,9Z,12Z,15Z)/18:1(9Z)/22:5(7Z,10Z,13Z,16Z,19Z))
Species: Homo sapiens
Database: Harmonizome dataset HMDB Metabolites of Enzymes
Link: http://www.hmdb.ca/metabolites/HMDB55420
Set type: metabolite
Association: protein-metabolite associations by manual literature curation
Measurement: association by literature curation

Genes (34):
- APOA1 (apolipoprotein A1)
- APOA4 (apolipoprotein A4)
- APOA5 (apolipoprotein A5)
- APOB (apolipoprotein B)
- APOC3 (apolipoprotein C3)
- APOE (apolipoprotein E)
- CD36 (CD36 molecule (CD36 blood group))
- CEL (carboxyl ester lipase)
- CES1 (carboxylesterase 1)
- CETP (cholesteryl ester transfer protein)
- CPT1A (carnitine palmitoyltransferase 1A)
- CPT1B (carnitine palmitoyltransferase 1B)
- CPT2 (carnitine palmitoyltransferase 2)
- DGAT1 (diacylglycerol O-acyltransferase 1)
- DGAT2 (diacylglycerol O-acyltransferase 2)
- LIPA (lipase A, lysosomal acid type)
- LIPC (lipase C, hepatic type)
- LIPE (lipase E, hormone sensitive type)
- LIPF (lipase F, gastric type)
- LIPG (lipase G, endothelial type)
- LPL (lipoprotein lipase)
- MGLL (monoglyceride lipase)
- MOGAT1 (monoacylglycerol O-acyltransferase 1)
- MOGAT2 (monoacylglycerol O-acyltransferase 2)
- MOGAT3 (monoacylglycerol O-acyltransferase 3)
- MTTP (microsomal triglyceride transfer protein)
- P4HB (prolyl 4-hydroxylase subunit beta)
- PLB1 (phospholipase B1)
- PNLIP (pancreatic lipase)
- PNLIPRP1 (pancreatic lipase related protein 1)
- PNLIPRP2 (pancreatic lipase related protein 2 (gene/pseudogene))
- PNPLA3 (patatin like domain 3, 1-acylglycerol-3-phosphate O-acyltransferase)
- PNPLA4 (patatin like domain 4, phospholipase and triacylglycerol lipase)
- SLC27A1 (solute carrier family 27 member 1)
